Gene list: ATPase regulator activity (GO:0060590)
Species: Caenorhabditis elegans
Database: WormEnrichr library GO Molecular Function GeneRIF Predicted zscore
Set type: genes predicted for the term from their co-expression with genes already linked to it

Genes (200):
afd-1, ama-1, ani-1, apc-17, apr-1, arid-1, athp-1, attf-3, B0511.12, bltp-2, bris-1, C01F1.6, C06B8.7, C32D5.10, C50F2.2, cam-1, cbp-1, ccr-4, cdh-4, cdk-12, ced-3, chd-7, cip-2A, cmtr-1, cnk-1,
cnt-2, cpt-1, csk-1, D1044.6, daf-1, daf-2, depd-5, dgk-4, dhhc-8, dip-2, dock-11, dog-1, egl-27, egrh-3, emb-5, F13B12.6, F41H10.3, F53F8.5, F56C9.10, fcho-1, fnip-2, fzr-1, gck-4, gei-8, gex-2,
gex-3, gld-4, glp-1, gls-1, gsox-1, H05C05.1, hcp-1, hecd-1, hex-3, him-1, hmp-1, hmp-2, hpo-11, hrpr-1, hrpu-1, icp-1, ing-3, inpp-4B, ints-1, jmjd-2, K10C3.4, kin-4, larp-1, lat-1, lem-2,
let-526, let-711, let-765, lex-1, lin-13, lin-36, lst-6, luc-7L3, M01B12.4, M03C11.3, M04F3.5, M106.2, maco-1, magu-1, mask-1, math-33, mcd-1, mcm-2, mel-11, mel-28, mep-1, mex-1, mig-38, mrck-1, mtm-10,
mtm-3, nhl-2, nmy-2, npp-14, npp-21, npp-3, npp-7, npp-8, npp-9, par-3, par-4, phf-10, pig-1, pis-1, plx-1, pod-1, pole-1, ppm-1.D, pqe-1, pqn-20, pqn-59, pqn-87, prp-8, ptc-1, pup-2,
R10E4.11, rbc-2, rbm-26, rga-4, rig-4, sam-10, sas-1, sax-7, scc-2, scc-3, scpr-1, sel-5, set-16, sfa-1, slmp-1, smc-3, smc-4, snf-6, snrp-200, sop-3, spk-1, spt-5, sptf-3, sqv-5, src-1,
srgp-1, ssl-1, sumv-1, sup-17, sur-2, swsn-7, T19B4.5, T24B8.7, taf-2, taf-6.2, tam-1, tbc-20, ten-1, tftc-1, tlk-1, tmem-131, tol-1, top-2, trcs-2, tres-1, trpp-9, trr-1, tsct-2, ttc-17, ubr-5,
unc-34, unc-40, unc-71, vab-1, vbh-1, vps-15, vps-50, W04A8.6, wee-1.3, wnk-1, wve-1, xpo-1, Y34D9A.7, Y41D4B.4, Y48G1C.8, Y50D7A.8, Y56A3A.16, Y71G12B.13, Y75B8A.8, Y77E11A.7, Y92H12BR.7, zfp-1, zfr-1, ZK688.5, zyg-9
